Yap1 (yes-associated protein 1) (part 2 of 4)
Mus musculus, TFLink, small- and large-scale evidence

Targets, continued:
Zc4h2, Onecut2, Kctd13, Zfp990, Mlh1, Kcnq5, Mmp23, Usp9x, Trpm4, Mpv17l, Cdc42bpb, Map2k1, Uxt, Srsf10, Mamstr, Rbm34, Dag1, Hlcs, Vangl1, Abcg1, Kcnip2, Grifin, Ebf1, Islr2, Zfp493,
Sdk1, Srd5a3, Prpf4, Rpl11, Cry1, Ddt, Id2, Pde3b, Max, Sh3rf2, Mtmr14, Atad2, Tmem205, Crls1, Smyd2, Srgap3, Gucd1, Cstb, Rhobtb1, Cdc42ep5, Dnajc5, Gpcpd1, Dusp14, Lca5l, Ccl2,
Plekhb1, Trpm3, Aatf, Bach1, Cep76, Kdsr, Elapor2, Fgfr3, Nprl2, Fam162a, Tram1, Tbcc, Etv4, Slurp1, Tom1l2, Golga3, Gpatch3, Blvra, Ankrd54, Sfxn5, Sds, Prepl, Tmem106a, Gm20390, Cenpf,
Lbp, Oas1c, Pld4, Golph3, Prpf40b, Ube2w, Drc4, Marveld3, Cd68, Stn1, Maff, C1rb, Rsl1, Sertad3, Ift54, Cdk10, Hmgn1, Gba1, Phka2, Elmo1, Psmd8, Eef1akmt1, Stim1, Orc6, Kifc1,
Lmtk3, F5, Ube3c, Pcdhga4, Fzd9, Wnt2, Or8k33, Cox17, Slc7a2, Dnase1l3, Slc30a9, Ung, Map3k8, Taldo1, Ccdc89, Rfpl4, Cep170, Psmc2, Rxylt1, Rsph3a, Cebpz, Snx33, Hsp90ab1, Rab5if, Noc3l,
Relt, Rnf216, Efhd2, Fbxl16, Ndrg3, Zg16, Faap20, Rasl2-9, Atp6v1g2, Rfc1, Ergic1, Ier5l, L1td1, Tmem8b, Lrsam1, Egln3, Ep300, Gm20479, Tlr5, Foxd2, Tctn1, Spata13, Traf6, Fuom, Eef2,
Ankrd37, Pyroxd2, Il23a, Bphl, Slc66a2, Prorp, Fkbpl, Mrps10, Vezf1, Saxo6, Zfp319, Pdia5, Azin1, Pitx2, Coro6, Zfp688, D8Ertd738e, Serhl, Obscn, Adam8, Arfip2, Hjv, U2af1l4, Casp1, Abra,
Adgrl1, Rnf38, Eif3i, Ca9, Trpc4ap, Aamp, Zfp61, Pip4p2, Spop, Gramd1a, Sema3e, Kpna2, Kif19a, Tfb1m, Fcna, Aarsd1, Tstd1, Rdh5, Ndufb8, Plcd3, Coa6, Akap13, Igkc, Smoc1, Psmd5,
Tjp2, Pdcd6ip, Rab40c, Tsn, Yy1, Spata17, Clptm1l, Ftl1, 9530068E07Rik, Ccdc68, Otoa, Pmvk, Dolk, Zfp109, Rims4, Mks1, Fam171a1, Ppm1f, Ubqln2, Igfbp5, Mettl14, H2-T22, Cep57l1, Arpc4, Cux1,
Nkapl, Mrc1, Rad21, Ankib1, Lamb3, Mcu, Trav5-1, Mtmr4, Miip, Pipox, Keap1, Hmox2, Gm4791, Crtc3, Rprd1b, Ccdc112, Letm2, Zfp800, Sytl3, 4930503L19Rik, Oscp1, Hdhd2, Nkapd1, Wwox, Etv3,
Fam222a, Psmd13, Rpl14, Zcchc24, Samtor, Pxk, Nrxn2, Slc72a1, Kcnh2, Bub3, Serpina1b, Ksr1, Arrdc2, Gatad2a, Ndufa8, Tbp, Fastkd5, Zfp942, Kbtbd2, Ccni, Ubr1, Rrp8, Prkcd, G6pdx, Foxa3,
Nanos1, Smarca5, Psca, Haspin, Tsc22d1, Rala, Sfpq, Naa16, Cyp4f18, Gnat2, Ccnf, Kctd15, Loxhd1, Ggct, Ttc23, Smg1, Polr3a, Sltm, Dctn2, Mapda, Pabir2, Dcaf8, Qrsl1, Efcab12, Alkbh7,
Rbm15, Hyi, Zfp318, Ttc39c, Vav3, Tns1, Pja2, Arl8a, Efcab11, Alkbh4, Bin3, Kmt5b, Timm17a, Rhebl1, Alg11, Nup210, Bcl2, Sec11a, Gzmm, Zbtb47, Sinhcaf, Zdhhc1, Lypla2, Ift122, Prss35,
Mroh8, Zbtb7b, Krt8, Foxred2, Cyp2d40, Rnf126, Ctdnep1, Gm49948, Gosr1, Ccdc186, Zfp410, Decr1, Abhd5, Ltk, Chchd3, Eif3k, Serpinc1, Zfp456, Lyn, Or13a26, Angptl1, Cdh4, Zcwpw1, Terf2ip, Zfp120,
Mtch2, Stk26, Itgb5, Camkv, Pwwp3b, Rnf144a, B4galt1, Capza2, Mid1ip1, Zfp458, Nav3, Etfdh, Lsm14b, Phf10, Nop2, Ceacam5, Qtrt2, Cask, Ube2l3, Egflam, C4bp, Chst15, Tsg101, Zfp579, Stk17b,
Taf5l, Mertk, Or4c12, Fbxo3, Galnt18, Bik, Adat1, Ppp2r5e, Ipp, Abraxas2, Cbr4, Atp6v0c, Rrm2, Tmem178, Lgals1, Ptpre, Got2, Hspbap1, Tlcd3a, Lsm1, Mtcl3, Phf8, Wdr19, Tmem115, Lrrc10,
Mex3c, Adnp, Plpp5, Slc25a20, Gm10643, Cdc50a, Noazfp, Gm2237, Rhog, Cog2, Dnaaf5, Ppm1e, Sem1, Adamtsl2, Cfap54, Gm9, Cnpy2, Acy1, Yme1l1, Ezh1, Sde2, Ngdn, Atg9a, Zfp687, Amdhd2,
Gamt, Tmem50a, Tacc2, Dipk2a, Cklf, Cyb561d1, Piwil4, Eif3c, Kif1b, Gli2, Nckipsd, Rab12, Smg9, Mamdc4, Tmem177, Brk1, Ap1s2, Rassf7, Ada, Psmb5, Ankrd24, Zfp185, Afap1l1, Tmem138, Pcdhga7,
Smad2, Smagp, Ankrd12, Atrn, Atp13a4, Zhx1, Exoc6b, Prn, A330017A19Rik, Focad, Brf1, Nptn, Ttll13, Hbp1, Dennd1a, Atp5po, Emb, Taf4, Acp2, Sdc2, Washc5, Ints14, Cluh, St3gal4, Pgk1,
Mettl18, Polr1g, Katnal2, Nebl, Scfd1, Hspa13, Smim8, Naca, Sgk2, Ppp2r3a, Insyn2b, Arl6, Hmbs, Mlana, Bahcc1, Zfp184, Erc1, Vcl, Pdgfrl, Zfp384, Cdca5, Nhp2, Flad1, Add1, Klhl26,
Zfp532, Samhd1, Hdac8, Arl4d, Adgrl2, Mtcl2, Snai3, Rab33b, Spp1, Foxa2, Wasl, Mad2l1bp, Mtarc2, Cbfb, Dll4, Mia3, Ncoa7, Ndufb10, Spaca7b, Mtg2, Cyyr1, Spsb1, Dlec1, Prps1l3, Fhl3,
Gcnt4, Snrpd1, Pias1, Foxo1, Suclg1, Rars2, Ifi47, Arih2, Twf1, Sike1, Ptger4, Rsbn1, Ift70a1, Utp25, Spcs3, Axin2, Slc25a22, Vezt, Sik2, Mmp9, Arl2bp, Camk1d, Nfatc2ip, Grp, Chic2,
Cyb5d2, Gin1, Zfp68, Dpp9, Dusp4, Zfp758, Rbm4b, Nipsnap2, Gm9903, Ankrd35, Drg2, Zfp260, Slc9d1, Mad1l1, Pwwp2a, Lclat1, Ndufs6, Cstdc2, Endov, Ranbp6, Ier3ip1, Arid4b, Klf4, Fbxo11, Cbr1,
Cbfa2t3, Fbxo32, Amhr2, Rnf125, Sh2d5, Psma6, Matn4, Sec14l4, Sh3bp5, Ndufb9, Rxrb, Lig3, Ppp1r12b, 4930523C07Rik, Pglyrp1, Vegfc, Appl1, Pacsin3, Wdr25, Ampd1, Igfbp2, Ap3s1, Mak16, Slc25a33, Mgll,
Inafm2, Phxr4, Gm9925, Khdc4, Atg16l1, H2ac7, Akr1b10, Nudt7, Mup3, Fbxl12, Ugdh, Samd13, Slc6a4, Prr11, Prdm10, Nat10, Dnajc9, Epas1, Mapk15, Hjurp, Surf2, Mier1, Mob1a, Zfp661, Zdhhc7,
Med14, Meis2, Hspd1, Mef2c, Rgs3, Tmem176a, Clasp1, Kdm5a, Alg14, Rfxank, Naa15, Arpc3, Fbxo47, Unc5b, Yjefn3, Apmap, Fam110a, Nisch, Ifitm3, Arc, Sf3b2, Zscan25, Tmem101, Arhgef16, Mapk1ip1,
Hbegf, Polr3e, Elmod2, Slco2a1, Abcb10, Polr2b, Trim26, Glis2, Ovol1, Shb, Pex3, Tbx15, Gnmt, Hnrnpul2, Zmat5, Cnst, Epha7, Atat1, Angel1, Gm8108, Tnfaip2, Emd, Pfdn2, Clca3a1, Cog1,
Dnai2, Ptdss2, Slc39a8, Sec63, Dna2, Mtus2, Hoxc10, Timm17b, Tmem25, Tdg, Lamp1, Psen2, Mafk, Gmpr, Tcea1, Fndc3a, Scrn3, Myef2, Prrc1, Prdm4, Gm9958, Exph5, Fermt2, Psenen, Kdm4c,
Parg, Tgtp1, Arl8b, Pth, Spg7, Mx2, Tppp, Cenpk, Snap29, Pde4d, Mdm4, Irx3, Mpv17, Pdia3, Hnrnpk, Fcho2, Ndufa3, Cyp2c50, A930009A15Rik, Nup210l, Susd6, Siah2, Rexo2, Kcnj11, Hpgd,
Mrpl12, Flt3l, Secisbp2l, Nemp1, Fam171a2, Sar1a, Ankrd6, Brca2, Ccer2, Cbx1, Mipol1, Ppie, Anks3, Asap1, Zc3hc1, Taok1, Fem1c, Smc4, Tsnax, Chchd4, Fkbp1a, Etv5, Sox9, Atp10d, Kyat3,
Fbp2, Papola, Cdk14, Pikfyve, Dgat2l6, Uggt2, Tpm2, Ubl7, Kcnq4, Slc5a2, Vgll3, Lrrn3, Prpsap1, Mbd6, Mapkap1, Zbtb2, Gask1b, Nup153, Ccdc22, Met, Nae1, Hhatl, Cox5b-ps, Dennd2c, Hes6,
Wdr72, Ttc21b, Grn, Pla2g12a, Zfp513, Trim68, Abl1, Rspry1, Xrcc3, Ank2, Mims1, Rragd, Fus, Sntb1, Uap1, Ndufs4, Phkg2, Ecpas, Slc7a9, Man2b1, Lysmd3, Efcab7, Gm29427, Aasdhppt, Spint1,
Aknad1, Myd88, Abcd1, Mrpl32, Rab11fip1, Krtcap2, Map3k5, Tma7, Plod3, Tk2, Topors, Gsto1, Zfp629, Lmo3, Rras2, Renbp, Hmx1, Nrbf2, Ostc, Wdr35, Setd6, Plekhg5, Akr7a5, Emp2, Tex261,
Pskh1, Bcl2l12, Mt1, Ptbp3, Tbl3, Trip13, Gnl3l, Rp2, Nelfb, Rdx, Ppp1r1b, Tcp11l2, Zfp263, Madd, Pxdc1, Pex6, Asphd1, Krr1, Syde1, Tpbg, Bnip3, Slc4a9, Ass1, Bfar, Tent5b,
Katnip, Tes, Fam193b, Sbno1, Slc43a2, Pdcd2, Scgb1c1, Sdc4, Acy3, Scaf8, Abhd10, Rif1, Haus8, Jak3, Fam90a1b, Cpne3, Ntpcr, Slc39a2, Mlec, Snx7, Rnf139, Zbed3, Drg1, Dync1i2, Sntb2,
Churc1, Dhcr7, Rtp2, Sdhaf4, Gm21149, Enoph1, Cps1, Jagn1, Mef2a, Zfand2a, Prpf4b, Cnpy3, Maml2, Fabp12, Plpbp, P2rx6, Ubox5, Paxip1, Pi4k2b, Tcf4, Ssc4d, Isoc2a, Mapre1, Creld1, Mis18a,
Mcm7, Ccdc87, Ppp1r12a, Palld, Rilp, Nr4a3, Nap1l3, 4930519G04Rik, Ddah2, Bmper, Dcun1d5, Cdpf1, H2ac18, Lhfpl7, Parp11, Smad4, Adgra3, Krt25, Hmcn2, Rpl12, Eogt, Il17rb, Gm49486, Bud23, Hnrnpd,
Ddx19b, Lamb2, Asb13, Pcyox1l, Aars1, Nup35, Rcor1, Prcp, Btf3l4, Asns, Snd1, Srpk2, Ankrd1, Prkag3, Ddx24, Stx19, Setdb2, Hey2, Dnah10, Eef1d, Glb1l, Ptcd1, Frmd8, Dab1, Rai14,
2010109A12Rik, Rer1, Acbd5, Clec4g, Irgq, Exoc8, Slc26a6, Ube2m, Chd3, Dis3, Pdk1, Ppp1r18, Adgre5, Ido1, Whr1, Ddx56, Atp6ap1, Prdm12, Atxn7l2, Zfp316, Dnaaf6, Sptlc3, Anxa1, Csf1, Fnta,
Tcn2, Uba2, Acot5, Dis3l, Cttnbp2, Bora, Ccdc120, Dgkd, Os9, Bag5, Rgs6, Nelfa, Tmem108, Zfp791, Spry1, Ndel1, Abca2, Zfp652, S100a6, Usp29, Ubash3b, Tmem200b, Tmem242, Dnaja3, Ddn,
Usp43, Thop1, Unc93b1, Itgb6, Fance, Itfg2, B4galt2, Pcdhb10, Igll1, Tom1l1, Efna1, Rusc2, Phlpp2, Micall1, Selenow, Cul3, Pi4kb, Pgap3, Ik, Adh4, Adrm1, Bscl2, Ap4b1, Efhd1, Tspan17,
Tpx2, Serpinb1a, Nudc, Tnnc1, Echdc1, Aldoa, Brd10, Qtman, Cnot9, Stx16, Exd1, BC049762, Xpo6, Inpp5e, Mab21l3, Gfod1, Cfap251, Tle1, Dync2h1, Adra2b, Zfc3h1, Serf2, Ark2c, Lsm14a, Tmem208,
Dap, Mmd2, Slc4a11, Npepl1, Mall, Phactr4, Supt6, Nck2, Tdrkh, Parvb, Heg1, Kctd7, Oxld1, Sesn1, Tbx2, Setd3, Arhgap24, Dnmt3b, Ptp4a2, Rad9a, Rad51b, St3gal5, Tmem232, Clk1, Cramp1,
Zfp335, Cep128, Npm1, Higd1a, Dusp18, Ppp1r14d, Stard5, Ctcf, Ankra2, Wdr12, Rpl28, Kalrn, Lgr6, Abhd3, Sppl3, Eif2s2, Sipa1l1, Zik1, Cep152, Cox8a, Evi5, Rabl3, Trip6, Dmac2, Orc5,
Nr1d1, Ccdc174, Nkd1, Senp7, Cxxc1, Usp10, Il17rd, Tut7, Gpr107, App, Gm10654, Sparc, Sec23b, Ric8b, P2ry12, Rassf1, Ndufaf6, Sytl2, Blnk, Tapbp, Siva1, Gm9817, Nfkbia, Ptpn22, Wnt7a,
Vmn2r98, Cav2, Wsb2, 4833439L19Rik, Gstt1, Uqcrh, Mrpl14, Klhdc9, Glul, Foxc1, Ttbk2, Zfp219, Lin37, C1ra, Prl7a1, Espn, Aldh16a1, Aplp2, Nckap1, Alg1, N4bp2l2, Asrgl1, Cdca7l, Dock4, Dnaja2,
Ncald, Rictor, Calr, Abcc1, Mrps21, Hus1, Epha1, Lrrc47, Rps16, Slc25a27, Ms4a4d, Prkaa2, Git2, Zfp182, Macrod2, Rmnd5a, Zfp981, Bcl3, Serpinb6a, Clcc1, Igfbp6, Pik3r2, Zfp729b, Dusp11, Fntb,
Dnai4, Dmap1, Pds5b, Ccdc17, Gne, Fdft1, Gan, Polr2d, Micall2, Cenph, Adprs, Creb3l2, Rps25, Tma16, Nupr1, Cct5, Mmel1, Mical2, Fbxo46, L3mbtl2, Stard7, Cbfa2t2, Eif2b1, Lpcat2b, Als2,
Mrpl1, Rec8, Usp18, Rbm6, Krt16, Ufd1, Hrct1, Mmp24, Alkbh5, Zscan29, Fggy, Fbxo8, Farsa, Hmgcs2, Tstd2, Grk2, Arpp19, Emc2, Vcf1, Tifa, 4933402J07Rik, Ubr7, Ears2, Tubb3, Ahi1,
A530016L24Rik, Camkmt, Tmem216, Matr3, Tbc1d10c, Mettl21a, Lcn11, Mapk8ip2, Dph2, Rbm46, Rpl13, Erp44, Gtf2f1, Hbs1l, Atg5, Ttll12, Zfp57, Pdia6, Supt3, Armc5, Saa2, Paics, Ctnna3, Man2a2, Borcs8,
Ttc38, Tmem185b, Mrps34, Mkrn1, Ephb6, Cct3, B430305J03Rik, Smarce1, Slc38a1, Hoxb2, Rpe, Cep295, Vps35, Dnttip1, Tmx1, Hexb, Bbs12, Tmem106b, Hint1, Acp6, Cerk, Prrg2, Azgp1, Tmem141, Klhl15,
Larp4b, Rnf13, Cdkn3, Tardbp, Xrcc4, Cyp21a1, Nsd2, Stard6, Ccdc12, Airim, Cux2, Tmem158, Dnmt3a, Metrn, Hycc2, Lrrc74b, Rab35, Fa2h, Ints13, Xpo4, Hexd, Smap2, Slc4a1ap, Sgpl1, Spcs1,
Fndc11, Hace1, Gdap2, Adamts9, Fbxo10, Klf13, Commd3, Gtf3a, Ube2q1, Cdkl5, Zfp871, Slc25a44, Gps2, Blmh, Trafd1, Glrx3, Arhgef11, Snai2, Tiprl, Mxi1, Rps14, Odc1, Tmub1, Mycbp, Slc39a3,
Naa25, Vasp, Mkx, Adra1d, Inha, Zdhhc23, Acad12, Taar1, Dusp1, Mpped2, Tomm7, Opa1, Tbx20, Slc16a5, Zfp62, Ankrd55, Lsm8, Cdc42ep4, Oma1, Ier3, Wdr82, Cxcr6, Gm17349, Gm37988, Tulp2,
Pop5, Sat2, Rps6ka3, Tbl1x, Acp1, Mcoln1, Ash1l, Ccdc9, Prr5, Actn1, Ptbp1, Psmc4, Pphln1, Zfp235, Mrpl43, Arl6ip4, Brd8dc, Slc46a1, Cyp17a1, Ptpdc1, Cobll1, Itga8, Lhfpl2, Gstp3, Zfp386,
Zc2hc1c, Recql4, Cycs, Fam53b, Ctps2, Ythdf3, Cep104, Zfp580, Cmklr2, Plxna1, Zbtb1, Slco2b1, Pvr, Fam114a2, Mrps30, Zfp936, Septin10, Usf3, H2ac6, Abi1, Mcee, Dbi, Sdhd, Dennd4b, Snapc2,
Dglucy, Aqp9, Rtl8b, Zfp217, Gpam, Angptl4, Usp3, Clic4, Tmem161a, H3-3a, Hipk2, Kcnn1, Tmem87a, Gpr160, Hdhd5, Rnf8, Tmem107, Pigq, Adcy6, Cend1, Tal1, Rnf19a, Smad5, Lig4, Or1i2,
Klhl22, Tmcc2, Slc25a17, Bche, Timeless, Sh3pxd2b, Mrps28, Paip1, Tmem14a, Pola1, Ercc6l2, Metrnl, Ephb4, Map6d1, Slc7a11, Cyp4f14, Rpf2, Grhl3, Pcdhb13, Glis3, Lsg1, Ankrd46, Mtmr3, Dennd4c, Sigmar1,
Tpr, Slc71a2, Slc43a1, Pitpnm2, Birc2, Cables2, Lamp5, Cryl1, Pacc1, Tmem263, Rabgef1, Bcl6b, Rad18, Mtnd4l, Pdss1, Foxn2, Psmd3, Rpl18a, Large2, Mapk8ip3, Cbx7, Tmem80, Arhgap19, Or14a259, Prr14l,
Pgbd5, Acsl4, Tasor2, Taf9, Fbll1, Upf2, Aste1, Isca2, Cops3, Zfp362, Cep350, Ccdc127, Rwdd2b, Prmt5, Zfp287, Tmem256, Arid3b, Ice2, Slc37a1, Gprin1, Mfap3l, 1810062G17Rik, Stk24, Teddm2, Miga2,
4933430I17Rik, Pom121, Alkbh6, Hnrnph2, Ubald1, Phf13, E2f7, Clint1, Deaf1, Rsph9, Cby3, Cd164, Zkscan1, Spsb4, Lap3, Prr36, Bcl2l1, Dock9, Dcun1d3, Sec61a1, Prss44, Mycbp2, Rpl39, Ttc33, Clasrp,
Amn, Naa30, Zfp787, Cep20, Ccdc141, Prdx6, Trim7, Cyp2u1, Uri1, Sgsm3, Szrd1, Faap100, Dbp, Or5an6, Arhgef15, Dohh, Slc35d1, Srd5a1, Lrp11, Gak, Spats2l, Socs1, Eloc, Gm10644, Psd3,
Adamts17, Tmc4, Ccdc184, Prmt6, Axdnd1, Inava, Dhrs11, Agk, Vpreb1a, Ap3d1, Ptger1, Mrpl30, Agpat4, Slc20a1, Lbh, Ppcs, Ctnna1, Eml1, Fbxw27, Sbf1, Zfp771, Espl1, Osbp2, Kcmf1, Fam161a,
Dr1, Izumo4, Pakap, Bcl10, Rundc3a, Csnk2b, Ssr4, Rad54l, Cyp4f17, Tor1a, Stxbp1, Atrip, Serpina3b, Phip, Zc3h10, Pxmp4, Plekha7, Utp23, Cul4a, Ccno, Son, Scn1a, Cpa3, Pdlim4, Auts2,
Rbbp8nl, Pcdhac1, Ccdc198, Yipf1, Gatd3a, Shc3, Dab2ip, Slc29a3, Tert, Tkt, Fnip2, Ddost, Thumpd1, Plec, Manba, Osgep, Atp2c1, Pclo, Clpp, Cd1d1, Hsfy2, Myh14, Eipr1, Osbpl8, Rab11a,
Ccdc88c, Prkn, Brap, Slc44a1, Btbd9, 9430015G10Rik, Exoc3l4, Plcl1, Dnm1, Canx, Morc4, Isyna1, Rbms3, Lrrc61, Upf3a, Vps13a, Mtch1, Tmem150a, Capn12, Spast, Phf2, Ism2, Chtf18, Gm4922, Mn1,
Gtse1, Kbtbd3, Tbcd, Dagla, Vwa5a, Pfkfb4, Gm9936, Rps6ka4, Cped1, Pitpnm1, Rspo2, Cacng2, Dbn1, Nrg4, Mettl15, Rsrc1, Zmym3, Vps9d1, U90926, Ift43, Glrx5, Gm15737, Aif1l, Srebf1, Vmn2r19,
Mcm2, Rabac1, Srrt, Mageh1, Apip, Paqr3, St3gal6, Tbc1d9, Tdrd9, Setd1a, Gpaa1, Mims2, Spty2d1, Adgrg1, Czib, Dhx15, Celsr2, Cryba2, Fabp9, Htatsf1, Paxx, Cox8b, Ywhaz, Nedd4l, Ppm1d,
Noxo1, Kif23, Hypk, Adam19, Chchd7, Pcdh17, Uvssa, Cep85, Urod, Ppp6c, Nudt16, Gm42669, Tshz2, Frem3, Atxn2l, Rps7, Cebpzos, Notch4, Rpl6, Vps33b, Arhgap10, Cdyl2, Ankfy1, Stx8, Rtn4,
Nppc, Ctns, Plekhh3, Nudt5, Abitram, Rcc2, Klhl24, Nek2, Tmem86b, Tfrc, Gsta3, Net1, Mknk2, Cnnm3, Unc119b, Ticrr, Ppig, Pafah1b1, Pde6a, Trappc14, Amotl1, Gys2, Rac1, Prpf18, Chtop,
Cenpo, Pcgf6, Pi4k2a, Tm2d2, Hacd1, Rbm19, Pstk, Med12, Iars1, Stx11, Nktr, Tle3, Sav1, Harbi1, Sh3rf1, Nkain1, Gm28042, Aco2, Slc6a12, Ap1g2, Mthfsl, Suv39h2, Tph1, Arhgap1, L3hypdh,
Cenpa, Proser3, Gbp5, Zfp612, Kmt5a, Zfp141, Arih1, Psmd1, Arfgef2, Ccdc90b, Lrch4, Fut10, Map3k11, Dhx30, Ptk7, Acp3, Zbtb44, Ttc14, Maged2, Cyb5a, Tagln, Fam180a, Bpnt1, Slc35f6, Aip,
Sqle, Hnf1b, Ppp2r1b, Pomt1, Nrxn1, Dstyk, Rbm42, Slirp, Zfp36l1, St6galnac6, Wbp2, Scarf2, Fam221a, Tgfbr2, Ppp1r13l, Vgf, Myzap, Mllt11, Hdac10, Egfem1, Hfm1, Txndc11, Nt5c3, G3bp1, Fasl,
Pnp, Fmc1, Pigb, Ldhd, Dnah7b, Prr5l, Tsr2, Naa20, Shcbp1, Sox7, Plk2, Rpl17, Snx13, Il17re, Anapc4, Srp19, Sephs1, Zfhx2, Susd2, Fbxw2, Pkd2, Sh3tc1, Tmem129, Ube2d3, Armcx5,
R3hcc1l, Hmbox1, Vcam1, Afdn, Dnajb11, Pnmt, Sfi1, B4galnt1, Pcnx2, Aadac, Knl1, Vcf2, Mphosph9, Zfp628, Mga, Gm20458, Slc36a4, Slc10a3, Pdxdc1, Cacna1c, Lrrc75a, Mocs2, Pcbp4, Rexo4, Map3k7,
Cuedc1, Tarbp2, Sun2, Scara5, Tuft1, Elp5, Shroom3, Dock8, Itga7, Tmem231, Spata24, Cwc15, Thap1, Mlf1, Adam17, Sema3f, Mob3c, Mogs, H2ac13, Mipep, Pdlim5, Stam2, Lefty1, Ube4b, Trim16,
Secisbp2, Adck5, Cnp, Mzt1, Ighd, Zc3h15, Ednrb, Nprl3, Acly, Hmox1, Pa2g4, Cox18, Calhm2, Eftud2, Gtf2ird1, Gpatch2, Tax1bp1, Atmin, Nfyb, Galnt13, Fbxl14, Top3b, Sfxn4, Utp20, Mcrs1,
Gmds, Apaf1, Fam20a, Pip4k2a, Icam5, Mthfd1l, Myom2, Gbp2, Poldip2, Kcnj14, Uhrf1, Myl6, Nr1i2, Ccser1, C2cd2, Tmed9, Pxn, S100a1, Snap47, Gm10722, Ube2f, Radil, Prnp, Dcp2, Selenof,
Ss18, Braf, Sec22b, Cenpe, Fahd2a, Smarcb1, Rrm2b, Topbp1, Gnas, Tmem119, Gnl2, Phkb, Carhsp1, Hsd17b14, Vmn2r106, Casz1, Ubap2l, Nek1, Msl1, Cacng4, Nxn, Tmem260, Gm14399, Esrp2, Aim2,
Cox7a2, Klhl10, Ninj2, Adamts6, Thumpd3, Tmem54, Vasn, Rptor, Atpaf2, Nhlrc2, Trp53bp1, Lifr, Carns1, Magoh, Clstn1, Gfm2, Rab6a, Tmem35b, Tti2, Chchd6, Xpc, Fbxl9, 2810408A11Rik, Snx2, Cyld,
Fezf1, Zkscan17, Apoo, Ppfia1, Saxo2, Cog5, Man1b1, H2ac4, Rbpj, Nsf, Fdx1, Pno1, Psme3ip1, Kifc2, Nfkb2, Washc3, Bdnf, Cd55, Slc16a11, Snurf, Nmnat1, Cmas, Gm49342, Ppan, Bop1,
Ston1, Pycr2, Ppt1, Atpaf1, Mtnr1a, Cntln, Dcaf13, Cstad, Ppp6r3, Hoxc6, Rbm5, Ildr1, Snapc4, Ncaph2, Tmem230, Cercam, Usf2, Zfp703, Urb1, Dnaaf1, Tmem253, Fzd2, Ndufa6, Ndufs3, Mtss2,
Ptgfr, Apln, Rfx4, Cox6b1, Kcng3, Psmg4, Mix23, Aldob, Ephb1, Rfng, Inafm1, Ydjc, Dgki, Spin4, Adam23, Bbc3, Tnf, Capstert, Atp8b1, Sigirr, Ube2g1, Vav2, Prkch, Tspan13, Atp1a1,
Six5, Ctdspl, Kdm4b, Vim, Elavl4, Pgm1, Prelid1, Pinx1, Ube3a, Cmpk1, Nfkbie, Hadhb, Gbp2b, Mcur1, St13, Pisd, Tpk1, Jkamp, Gtf2a1, Rhot2, Exosc3, Psmg2, Pex5l, Ilk, Fsd1,
Slc51b, Myo7a, Malsu1, Dda1, Fyn, Zfr2, Prpf19, Prrg4, Slc25a29, Trmt2b, Ndufa12, Rsl1d1, Rnf24, Hcn1, Ube2v2, 2810021J22Rik, Ncf2, Or12e7, Tmem53, H2az1, Fhdc1, Vmn2r74, Slc9a5, A130057D12Rik, Casp8,
Osbpl11, Sdf2l1, Dusp22, Cwc25, Pus7, Trpm8, Phrf1, Gm29106, Hspbp1, Grk3, Chchd5, Tmem140, Amot, Arhgef39, Saal1, Golga2, Cbx4, Patl1, Prss48, Oaz2, Kctd16, Extl3, Samd1, Psg19, Aftph,
Zmym2, Slc9a1, Rnasek, Ldlrap1, Rrn3, Krtap9-20, Usp21, Sox15, Il6, Rhpn1, Polr3gl, Arrdc4, Dapk3, Adamts14, Snrpd3, Dgcr2, Myadml2, Sipa1l3, Mthfr, Ccnh, Enpp3, Spag5, 3300002I08Rik, Tnrc6a, Mpz,
Pcx, Abca7, Dzip3, Hacd2, Cdk8, Abcg4, Smo, Tnrc6b, Gzf1, Srm, Ebf3, Pmaip1, Polb, Npc1, Flywch2, Aimp1, Slc22a17, Pgr, Atg2a, Col4a1, Mast4, Prim2, Wrap73, Syne3, Zfp672,
Rell2, Mgat4b, Phc3, Ino80c, Atp2a2, Castor2, Ppme1, Peg10, Gm20695, Cpsf4, Ank1, Nrm, Slc12a4, Gabarapl1, Zfp865, Rasl10b, Fgd5, Mmachc, Nyap1, Pdgfa, Gm8439, Gng10, Lmbrd2, Gm28041, Mmp28,
Rab26, Itgal, Mki67, Epc2, Gm29394, Eif4a1, Nif3l1, Irak1bp1, Fam72a, Snrnp35, Atp13a3, Actr3, Derl3, Ly6l, Grhpr, Eif2ak4, Slco4a1, Fasn, Ggnbp1, Tex2, Pemt, Fktn, Wdr54, Foxa1, Pex19,
1700001O22Rik, Sema5b, Zfp872, Pex11b, Gstt2, Tdrd3, Mrc2, Snrnp27, Pdgfrb, Abca1, Shroom4, Popdc2, AW554918, Zfp607b, Hectd4, Krit1, Ppp2r5b, Tbc1d23, Inip, Ccdc39, Rita1, Nupr2, Rbpms2, Tcam1, Taf4b,
Mtbp, Gm20449, Kansl1, Kdm3b, Sipa1, Primpol, Pinlyp, Ighj1, Prrc2b, Timm9, Rasl10a, Atg4a, Pxylp1, Zswim9, Mrpl49, Zcrb1, Gstm5, Oas2, Rpusd4, Adgrg6, Dhx33, Sf3a3, Tex14, Tph2, Ggh,
Mpc1, Nudt9, Actn3, Rpgr, Plg, Lzts1, Faim2, Wdr91, Gss, Wnt9a, Prkdc, Pjvk, Actr6, Ptrh2, Gm10762, Ccdc83, Eif4ebp1, Myo1b, Zfp740, Ttc17, Pias2, Rsbn1l, Trip11, Stum, Sphk2,
Xcr1, Ppp1r37, Wfdc3, Lhx3, Cdc42ep1, Cxcl1, Ubl3, Map7, Ero1a, P4ha1, Gnb5, Mpst, Zmynd19, Dlg3, Bbof1, Mustn1, Oat, Gm10800, Zpbp, Axin1, Slc49a3, Snx21, Dync2i1, Ankhd1, Gm527,
Etl4, Gon7, Zfp69, Rgl1, Ttk, Tbc1d13, Naa80, Hs3st1, Acot1, Nqo1, Zc3h18, Ssh2, Ripor2, Tubg2, Lsmem1, Skic3, Rnf135, Pts, Vps13c, Gm20730, Tgm2, Prmt7, Ywhah, Papolg, Rhox7a,
Lenep, Atrnl1, Cacna2d4, Zfyve27, Fbxo24, Mboat7, R3hdm1, Tmed7, Smarcd1, Mccc2, Amigo1, Dpf2, Chrnb1, Snapc5, Pign, Naf1, Macroh2a2, Pggt1b, Nr6a1, Srpra, Megf11, Naa40, Spag4, Mre11a, Npat,
Plcd1, Puf60, Phospho2, Zgpat, Neurl2, Thoc6, Hhat, Fer1l6, Ppp3ca, Arhgap4, Cacna2d1, Alg9, Pus1, Mapre3, Klf16, Tmem147, Armc1, Dgat2, Trappc4, Hmga1, Ipo8, Mrpl46, Arhgap45, Ldb1, Trim6,
Me1, Psmd12, Cdc40, Yju2, Gtpbp6, Zfp959, Pcid2, Kctd4, Copz2, Stat5b, Slc37a4, Phlpp1, Birc5, Rufy2, Abcd4, Gprc5c, Ncln, Gjc1, Ccnjl, Mras, Zbtb12, Rusf1, Gins4, Ahdc1, Vwa8,
Emg1, Stard3, Aven, Nnt, Usp46, Smim13, Marchf3, H3c2, Tatdn3, Tigar, Bmal1, Hs2st1, Sec22a, Fen1, Ptprs, Pcdhgb4, Mtor, Lrig2, Slc44a2, Ccdc92, Nufip1, Gde1, Tmco1, Shox2, Rragc,
Trim44, Gstt3, Cd2ap, 1700001J03Rik, Ash2l, Nppb, Lrp8, Adamts20, Tmem167b, D830039M14Rik, Gm10961, Ddx52, Ferry3, Kif5c, Pus3, Trim62, Dnaja4, Paqr7, Hps6, Ccdc148, Ankrd27, Cul7, Cpsf3, Polr2f, Get1,
Smim30, Med26, Zfp592, Pam, Psmb6, Csnk1a1, C1rl, Fam227a, Chchd2, Bclaf3, Oxr1, Camsap2, Coa5, Scn7a, Spsb3, Ripk2, Ggta1, Adamts12, Dido1, B4galt5, Plekha3, Sh2d1b2, Eif4g2, Mterf3, Niban2,
Farp2, Med18, Cactin, Dixdc1, Rbp4, Tmem127, Ube2e3, Hs3st2, Fignl1, Ptdss1, Per1, Trak1, Spata6, Vrk2, Cobl, Neurl1a, Hsd17b12, Nat8f1, Stx2, Zfp229, Lgals3bp, Zfp958, Actl6a, Gabpb1, Ide,
Cfap61, Sat1, Ano6, Podxl, Mtr, Cyp2c40, Etnk1, Por, Otp, Snx32, Htra1, Mien1, Ythdc1, Ftcd, Crygn, Lrba, Ppip5k1, Rpl7a, Acvr2b, Atp5pb, Fkbp10, Dnajb9, Edem3, Anp32e, Atxn7,
Lemd3, Ptpa, Spry4, Serpind1, Ppp5c, Zfp972, Eno4, G2e3, Swap70, Cdc42se1, Heatr3, Pcp4, Chchd2l2, Mink1, Zkscan8, Slc2a6, Otud4, Tmem18, 6030469F06Rik, Gpld1, Igf2, Prpf38a, Podnl1, Banp, Zbtb46,
Men1, Pold4, Mettl26, Cip2a, Crtc2, Psmd4, Zbtb20, Akap10, Zfp112, Rps8, Cfap73, Impa2, Sord, Pld2, Snu13, Ranbp1, Strbp, Slc6a8, Gcnt1, Mrpl11, Nln, Rps6ka6, Tmem86a, Rps26, Cdc73,
Pet117, Smpd2, Zbtb17, Pard3, Snapc1, Taf8, Id1, Anapc15, Mgrn1, Ahnak, Rapsn, Zfp598, Psma1, Hectd2, Eng, Smim5, Ogfrl1, Hnrnph1, Rasgef1b, Sesn2, Dcaf15, Snap91, Wdr70, Fhip2a, Gm21974,
Pgm2, Kdm7a, Grid2ip, Txlna, Cmc4, Vma21, Pmpca, Gm10447, Slc35a5, Ro60, Tet1, Gna15, Triqk, Bcl7a, Styk1, Nbas, Ankrd22, Zfp268, Tnks, Nip7, Elovl7, Znrf3, Larp1, Enpp5, Chi3l1,
Luc7l3, Pard6g, Ces1e, 4930544L04Rik, Gmnn, Lrpprc, Wasf1, Thrb, Pptc7, Vwa1, Hmcn1, Acbd3, Rhpn2, Phf23, Drc10, Paqr4, Arhgap11a, Safb2, Mat2a, Slc27a2, Ttc16, Emp3, Dsn1, Bptf, Rgs19,
Col23a1, Dgke, Tcta, Tmem70, Osbp, Pex13, Rabl2, Sbno2, Stk36, Uevld, Vps26b, Hspb1, Uspl1, Ercc3, Atl3, Zfp87, Sugp1, Pah, Otop1, Zfp788, Mbtd1, Atp5mc1, Trim27, Rad23b, Gm5148,
Anapc7, Nxt2, Ctsh, Gm28043, Chrng, Prkag1, Zfp574, Lrrc45, Sco1, Ift25, Lsm12, Huwe1, Txndc16, Vps54, Rpusd3, Cmc1, Kbtbd12, Utp14b, F8, Sacm1l, Tom1, Fam53c, Psmb8, Slc68a1, Mvp,
Spef1l, Txndc12, Sarnp, Rapgef1, Map3k14, Alkbh3, Gm3625, Ncam1, Mdp1, Sptan1, Gbp11, Zfp251, Prickle1, Lrrc57, Degs1, Pdlim1, Themis2, Gpatch2l, Olah, Septin8, Slc8b1, Rpgrip1, Cib1, Aoc1l1, Crot,
Lekr1, Pot1b, Igf1r, Pebp1, Cplane2, Zdhhc8, Ppa2, Ssb, Zfp438, Cox16, Fbxo34, Gabpb2, Disc1, Slc1a5, Lnx1, Mnat1, Cox15, Cox6a1, Baz1a, Stpg1, Etfbkmt, Esrra, Nrde2, Fuca2, Ddi2,
Srpk3, Slc35b3, Cdkl3, Slc37a3, Ahctf1, Arhgef10, Slc30a4, Dbh, Tefm, Cd151, Fsbp, Rpl15, Exoc7, Nav1, Loxl4, Prpf38b, Haus6, Rbm12b2, Rpp14, Gtf2h5, Olfml1, Mast2, Ctnnbip1, Spg11, Ccdc30,
Lsr, Snhg16, Mtres1, Rlim, Saraf, Nsun4, Ino80d, Nup214, Tex10, C3ar1, Tbc1d8b, Mbd3, Etnppl, Brd2, Cdc42, Extl2, Gm28047, Whrn, F830016B08Rik, Pbx4, Acin1, Zfp457, Mms22l, Lims2, Eif4h,
Erlin1, Zc2hc1b, Smarcad1, Smim1, Zfp41, Acaa1a, Il4i1, Tmem229a, Zswim5, Glud1, Morn2, 4930558K02Rik, Esrrb, Fermt1, Gm14401, Jmjd6, Unc79, Slc35f3, Arvcf, Adk, Galnt15, Sgms1, Ralgapb, Mrps2, Cnot11,
Glo1, Ifi44, Kcnj2, Homer1, Sgta, Aff4, Gcc1, Cdin1, Ccr5, Art2b, Setd5, Serpinb9, Mrpl3, Dnm1l, Adam9, Nagk, Gm28539, Etfb, Sco2, Pelp1, Psg16, Oas1a, Mpv17l2, Cast, Fam117b,
Get3, Trim28, Gata4, Bhlha15, Nanp, Cox7a2l, P3h1, Slc6a5, Letmd1, Mtco1, Meig1, Shc4, Marveld2, Kifc3, Sdha, Rad54l2, Foxs1, Npy5r, Acad8, Atp6v0a1, Nfia, Cd320, Clec14a, Zfp558, Tex53,
Eid2b, Napepld, Nipbl, Thap4, Lrig1, Bco2, Il10ra, Natd1, Fgfr2, Numbl, Borcs6, Kctd1, Arfgef1, Actr1b, Lingo1, Ubxn11, Trim45, St6galnac4, Daxx, Cops7a, Rhbdl3, Dvl2, Orai2, Rhox7b, Rnf122,
Sema4b, Hyal3, Zfp518b, Scarb2, Gnpat, Dennd4a, Phf21a, Ccnc, Gcnt2, Tbc1d2b, Rassf5, Cpne4, Il33, 2610008E11Rik, Gng3, Ormdl3, Bcl9l, Kat6b, Bcam, Cgrrf1, Telo2, Myo19, Jdp2, Wdr33, Stau2,
Zfp998, Cyc1, Gtpbp10, Hexim2, Hcar2, Cttnbp2nl, Zfp760, Qsox1, Isl1, Nop56, Mindy3, Nfu1, Pigk, Scyl1, Rpl29, Stmn1, Abcf3, Ica1l, Serpinb3b, Arrb1, Pop1, Agmo, Ktn1, Znrf2, Tars2,
Arid2, Exo5, Polr3d, Kcnh1, Elp1, Mtfr1l, Tfap4, Rpp38, Gclc, Atf6, Tmem63b, Mtnd6, Atxn1, Dhrs7, Cnep1r1, Rexo5, Rab18, Hif1a, Arhgap9, Gstp1, Aldh1a1, Tspan14, Pms2, Entpd7, Stk11ip,
Tubb2a, Nek10, Fancm, Gtf2e2, B9d1, Slc25a3, Rassf4, Stxbp2, Smc1a, Ccdc107, Cxcr2, Atg16l2, Slf2, Fbln5, Ccnj, Fanca, Atp8a2, Pls3, Laptm4b, Rnpep, Tpm4, Rasl11b, Msmb, Slc20a2, Zfp334,
Klhdc7a, Rab11fip3, Mtmr2, Cyb5r1, Oxsm, Mkln1, Galns, Vps8, Raet1e, Fsd1l, Mylip, Rfc4, Zbtb18, AU040320, Mex3a, Necap2, Defb42, Josd2, Efnb1, Ube2q2, Fmo1, Herc6, Klhl31, Rpl37a, Dazap1
